# rna polymerase ii carboxy-terminal domain kinase activity

Organism: Homo sapiens
Source: Harmonizome dataset GO Molecular Function Annotations
Set type: molecular function
Association: gene-molecular function associations from curated gene annotations
Measurement: association by literature curation

Catalysis of the reaction: ATP + (DNA-directed RNA polymerase II) = ADP + phospho-(DNA-directed RNA polymerase II); phosphorylation occurs on residues in the carboxy-terminal domain (CTD) repeats. (Gene Ontology, GO_0008353)

Genes (15):
CDK9 ERCC3 CCNH GTF2H3 MAPK1 MNAT1 GTF2H4 CDK13 CCNK ERCC2 CDK7 GTF2H1 CDK12 CDK8 CDK1

Link: http://amigo.geneontology.org/amigo/term/GO:0008353
